GOBP_SOFT_PALATE_DEVELOPMENT
Mus musculus, MSigDB 2026.2.Mm, GO biological process

soft palate development

Exact source: GO:0060023

Members (6):
Arl15, Col11a2, Foxe1, Sox11, Tbx1, Tshz1
